Organism: Homo sapiens
Source: Enrichr library Virus-Host PPI P-HIPSTer 2020
Set type: human proteins that interact, or are predicted to interact, with a virus or viral protein
Resource: http://phipster.org/

Genes (45):
ARHGEF11, ARHGEF4, ARRB2, BAG3, BRCA1, CD8A, CDK2, CTNNB1, DAAM1, DIAPH1, EGFR, ELAVL1, ENAH, EP300, ESR1, EVL, EZR, FASLG, FBXO11, FMNL1, FN1, GRB2, GSK3B, HSP90AA1, HSP90AB1,
HSPA5, ITGA4, LILRB1, MEX3C, MSN, NPM1, PDE4D, PFAS, RBM15, SNRPE, SRC, SRPK2, STAT1, STAT3, TARS1, TP53, VARS1, VCAM1, WASF1, YLPM1

Set: Norovirus Hu/Norwalk/10136/2009/VNM protein p48 (gene: POL)
